progeria
Homo sapiens, Alliance of Genome Resources disease annotations

A progeroid syndrome characterized by extreme short stature, low body weight, early loss of hair, lipodystrophy, scleroderma, decreased joint mobility, osteolysis, and facial features that resemble aged persons that has material basis in mutation in the LMNA gene on chromosome 1q22.

Identifier: DOID:3911
Synonyms: HGPS; Hutchinson-Gilford disease; Hutchinson-Gilford progeria syndrome; Hutchinson-Gilford Progeria Syndromes; Hutchinson-Gilford syndrome
Parent terms: is a autosomal dominant disease; is a progeroid syndrome; is a inherited metabolic disorder; is a Premature Aging; is a Laminopathies
Child terms with annotated genes: Fontaine progeroid syndrome (1); Wiedemann-Rautenstrauch syndrome (1); Ruijs-Aalfs syndrome (1); Progeria Syndrome, Childhood-Onset (2)
Evidence codes: IAGP association of genotype and phenotype; IDA direct assay; IEA electronic annotation

Associated genes (12):
- GH1 (growth hormone 1): implicated, IDA PMID:20805469
- LMNA (lamin A/C): implicated, IAGP PMID:12768443; IAGP PMID:19875478; IAGP PMID:15286156; 2 more | implicated via orthology, IEA based on LamC (Dme), Lmna (Mmu), lmn-1 (Cel)
- LMNB1 (lamin B1): implicated via orthology, IEA based on LamC (Dme), lmn-1 (Cel)
- LMNB2 (lamin B2): implicated via orthology, IEA based on LamC (Dme), lmn-1 (Cel)
- MTX2 (metaxin 2): implicated, IAGP
- PDGFRB (platelet derived growth factor receptor beta): implicated, IAGP
- PIF1 (PIF1 5'-to-3' DNA helicase): implicated via orthology, IEA based on PIF1 (Sce)
- POLD1 (DNA polymerase delta 1, catalytic subunit): implicated, IAGP
- POLG (DNA polymerase gamma, catalytic subunit): implicated via orthology, IEA based on MIP1 (Sce)
- SIRT6 (sirtuin 6): implicated via orthology, IEA based on Sirt6 (Mmu)
- VCPIP1 (valosin containing protein interacting protein 1): implicated via orthology, IEA based on Vcpip1 (Mmu)
- ZMPSTE24 (zinc metallopeptidase STE24): implicated via orthology, IEA based on STE24 (Sce), Zmpste24 (Mmu)

Further genes annotated to more specific terms (5):
BANF1 BANF2 POLR3A SLC25A24 SPRTN
